Organism: Homo sapiens
Source: Harmonizome dataset NURSA Protein Complexes
Set type: protein complex
Association: protein-protein complex associations by identification of protein in complex recovered using IP-MS
Measurement: protein complex by immuno-precipitation followed by mass spectrometry

Genes (62):
HSP90AA1 BANP SMARCE1 OSBPL10 TRIM28 UBQLN4 EEF1A1 H2AC7 BBX FADD EEF1G RUVBL2 ISYNA1 ACTG2 TUBB7P RAPGEF6 HSPA1B P4HA1 TUBA1C HSPA5 EMG1 HRNR HSPA8 ACTG1 RFC4
TUBB4B RPL7 TUBB2A DDX5 CLTC TUBB P4HB HSPA6 HSPA4L HSPA2 PRPF40A CRBN UCK1 WDR64 HNRNPU PHKB TUBA3E FLNA HSP90AB1 LMNA JUP LRRFIP1 DSG1 MAD1L1 TCAF1
HSPB1 RAPGEF2 VIM DSP TUBB6 PHKA2 IPO5 EEF1A2 PRSS55 RBBP7 FLII TOP2A

Gene set: BL7872 (RAPGEF6)
